Organism: Homo sapiens
Source: Rat Genome Database disease ontology annotations
Evidence codes: IAGP association of genotype and phenotype

Genes annotated directly (1):
- FOXP1 (forkhead box P1): IAGP from ClinVar; IAGP from OMIM; IAGP from ClinVar PMID:16199547; 10 more

Disease: intellectual disability-severe speech delay-mild dysmorphism syndrome
A syndromic intellectual disability characterized by global developmental delay with moderate to severe speech delay, dysmorphic craniofacial features, and gross motor skill delays that particularly affects expressive speech that has material basis in heterozygous mutation in the FOXP1 gene on chromosome 3p13.
Identifier: DOID:0111331
Synonyms: FOXP1 haploinsufficiency; FOXP1-RELATED CONDITION; FOXP1-Related Neurodevelopmental Disorder; FOXP1 syndrome; IDDLA; intellectual developmental disorder with language impairment and with or without autistic features
Parent terms: is a autosomal dominant disease; is a syndromic intellectual disability; is a autistic disorder; is a Language Development Disorders
